# HCAR3 IDG GPCR ARCHS4 coexpression

Organism: Homo sapiens
Source: Enrichr library ARCHS4 IDG Coexp
Set type: genes whose expression correlates most with the named gene across public RNA-seq samples
Resource: http://amp.pharm.mssm.edu/archs4

Genes (299):
MAP3K3 LLNLR-271C9.1 LILRA5 NBEAL2 RP11-34P13.15 PI3 IRF1 RP11-206L10.2 ADAM8 BCL6 LYN ZDHHC18 ADGRE2 IGLV1-41 SLC12A6 PIK3CD GPSM3 LILRA1 TREML4 SPI1 DENND5A CXCR2 CSF2RB GRK2 LAPTM5
IL1A HLA-C VASP ARAP1 IRAK2 CCR1 SECTM1 MXD1 LILRA6 NOD2 IGKV1-16 OSM VSIR NAMPTP1 ADGRE5 IGLV3-21 MMP12 MTND5P32 PIK3AP1 MYO1F AC018755.18 S100A9 CD53 RP11-925D8.3 CCR3
CPPED1 NFKB2 ICAM3 VNN2 RHOG CDC42SE1 TLR4 CD300LB TLR8 PILRA STAT6 SIGLEC5 JAML MEFV ELL IL1B AQP9 EVI2B ZNF267 SIRPB1 OSCAR CCDC88B PPP1R18 MBOAT7 COXFA4L3
N4BP1 SLC45A4 SLC12A9 ARHGAP25 THEMIS2 ARHGAP9 CTSS APBB1IP TLR1 SIRPB2 ALOX5 IRF2 RP11-470B22.1 FGD3 NFAM1 SOD2 TLR6 BST1 FCGR3A SLC43A2 ABTB1 PPM1M RIPOR2 TMEM154 LCP2
IGLV10-54 FMNL1 RNF19B LCP1 DOK3 CLEC7A RASGRP4 TREML3P ADGRE3 BCL2A1 TREM1 SLC11A1 HLA-A HCG27 GAB2 GK ADGRE1 CASP5 PTPRJ CCRL2 CCL20 PLEKHO2 GLT1D1 CYTH4 MYD88
CEBPB HLA-B CASP1 STX11 RARA ITPRIP MX2 TAGAP CTD-3088G3.8 CLEC4E TYROBP FCAR IGKV1-17 RELT HCLS1 CLEC12A DPEP2 NCF2 SLC6A6 IGLV3-9 CASP4 WIPF1 TCIRG1 CXCR1 TNFAIP2
CLEC4D MMP25 XPO6 ADGRG3 SIGLEC9 PIK3R5 NIBAN1 LSP1 TNFAIP6 RASSF5 MNDA MPEG1 GLIPR2 DYSF PLCB2 GBP2 OR52K3P STK40 NCF4 EHBP1L1 NLRC4 LST1 SBNO2 FFAR2 PTGS2
FCER1G BCL3 EFHD2 AOAH IFITM2 R3HDM4 FCGR1BP MOB3A TAP1 PREX1 C19orf38 ATG16L2 TNFRSF1A AP5B1 CFP TNFRSF1B RPS6KA1 ZC3H12A NCF1B ACSL1 SAMSN1 TLR2 FAM157A NADK ITGAX
ITM2B NINJ1 SIRPA LLNLF-173C4.2 WAS TYMP YPEL3 LILRA3 FCGR1A LRRC25 FRAT2 IGSF6 RP11-588L15.1 KDM6B C5AR1 FCGR3B PSTPIP1 HK3 SUSD6 RASSF2 SIGLEC10 S100A8 LIPN STXBP2 SH3BP2
FGR TMEM71 SLC15A3 ARHGAP27 PLEK CYBC1 LY96 NCF1 HCK FRAT1 MSRB1 PRKCD CYBB PLAUR RNF149 HRH2 TNFRSF14 IL17RA GPR84 SETP9 TNFRSF10C FPR2 ALOX5AP NAMPT IGKV3D-20
ZBTB7B ARHGAP30 LITAF PROK2 GNAI2 FPR1 PLBD1 RASSF3 CXCL8 HLA-E IL1R2 IGLC3 TRIM25 IGHGP PRMT2IP LILRB2 APOBEC3A CHST15 NCF1C LILRA2 C3AR1 SHKBP1 NPL MCL1 IL6R
P2RY13 RP4-669L17.8 LRP10 DENND3 CLEC6A TECPR2 LILRB3 KCNE3 LIMK2 PLXNC1 ARHGAP45 IRAK3 SIGLEC14 CEACAM3 EHD1 BATF2 GMIP ARRB2 VAV1 ITGB2 SMAP2 CSF3R PTAFR GCA
